Organism: Bos taurus
Source: Gene Ontology annotations
Aspect: molecular function
Evidence codes: IBA biological aspect of ancestor; IEA electronic annotation

Genes annotated directly (1):
- ASNS: enables, IEA; IBA

GO term: asparagine synthase (glutamine-hydrolyzing) activity
Catalysis of the reaction: ATP + L-aspartate + L-glutamine = AMP + diphosphate + L-asparagine + L-glutamate.
Identifier: GO:0004066
Parent terms: is a carbon-nitrogen ligase activity, with glutamine as amido-N-donor
